Organism: Homo sapiens
Source: Harmonizome dataset GWASdb SNP-Phenotype Associations
Set type: phenotype
Association: gene-phenotype associations by manual GWAS curation
Measurement: genetic association by data aggregation from genome-wide association and other genetic association studies

Genes (91):
- TCF19 (transcription factor 19)
- MSH5 (mutS homolog 5)
- C2 (complement C2)
- CFB (complement factor B)
- WHR1 (winged helix repair factor 1)
- TSBP1 (testis expressed basic protein 1)
- MUCL3 (mucin like 3)
- BTNL2 (butyrophilin like 2)
- VARS2 (valyl-tRNA synthetase 2, mitochondrial)
- C6orf15 (chromosome 6 open reading frame 15)
- HLA-DQA1 (major histocompatibility complex, class II, DQ alpha 1)
- GPANK1 (G-patch domain and ankyrin repeats 1)
- PRRC2A (proline rich coiled-coil 2A)
- ABCF1 (ATP binding cassette subfamily F member 1)
- HCG18 (HLA complex group 18)
- NOTCH4 (notch receptor 4)
- MUC22 (mucin 22)
- TRIM31 (tripartite motif containing 31)
- MUC21 (mucin 21, cell surface associated)
- RNF39 (ring finger protein 39)
- POU5F1 (POU class 5 homeobox 1)
- POLR1H (RNA polymerase I subunit H)
- PSORS1C1 (psoriasis susceptibility 1 candidate 1)
- HCG9 (HLA complex group 9)
- PSORS1C3 (psoriasis susceptibility 1 candidate 3)
- MICB (MHC class I polypeptide-related sequence B)
- GPSM3 (G protein signaling modulator 3)
- TNIP1 (TNFAIP3 interacting protein 1)
- LOC100506023
- IKZF3 (IKAROS family zinc finger 3)
- TRAF3 (TNF receptor associated factor 3)
- DTNBP1 (dystrobrevin binding protein 1)
- SGCZ (sarcoglycan zeta)
- GSDMB (gasdermin B)
- TNPO3 (transportin 3)
- RORA (RAR related orphan receptor A)
- SHISAL2A (shisa like 2A)
- ZPBP2 (zona pellucida binding protein 2)
- SEC22A (SEC22 homolog A, vesicle trafficking protein)
- NTF3 (neurotrophin 3)
- KALRN (kalirin RhoGEF kinase)
- LRRK2 (leucine rich repeat kinase 2)
- PLEKHG5 (pleckstrin homology and RhoGEF domain containing G5)
- MEGF11 (multiple EGF like domains 11)
- ZNF667 (zinc finger protein 667)
- RASSF2 (Ras association domain family member 2)
- PLCL1 (phospholipase C like 1 (inactive))
- CORO1C (coronin 1C)
- NUF2 (NUF2 component of NDC80 kinetochore complex)
- MTSS1 (MTSS I-BAR domain containing 1)
- NKAIN3 (sodium/potassium transporting ATPase interacting 3)
- MAMLD1 (mastermind like domain containing 1)
- IVD (isovaleryl-CoA dehydrogenase)
- ROR1 (ROR family WNT receptor 1)
- ANK1 (ankyrin 1)
- PTPN22 (protein tyrosine phosphatase non-receptor type 22)
- RRN3 (RNA polymerase I transcription factor RRN3)
- RSBN1 (round spermatid basic protein 1)
- BARX2 (BARX homeobox 2)
- ADCY5 (adenylate cyclase 5)
- STARD3 (StAR related lipid transfer domain containing 3)
- CSN1S2BP (casein alpha s2 like B, pseudogene)
- SLIT3 (slit guidance ligand 3)
- EDA (ectodysplasin A)
- SLC39A11 (solute carrier family 39 member 11)
- SH3GLB2 (SH3 domain containing GRB2 like, endophilin B2)
- CNTN5 (contactin 5)
- CAMKMT (calmodulin-lysine N-methyltransferase)
- IDO2 (indoleamine 2,3-dioxygenase 2)
- PSTPIP1 (proline-serine-threonine phosphatase interacting protein 1)
- NPAS3 (neuronal PAS domain protein 3)
- GNA14 (G protein subunit alpha 14)
- PHTF1 (putative homeodomain transcription factor 1)
- TOX (thymocyte selection associated high mobility group box)
- KIAA1549 (KIAA1549)
- STAT4 (signal transducer and activator of transcription 4)
- NFATC1 (nuclear factor of activated T cells 1)
- KCNAB1 (potassium voltage-gated channel subfamily A regulatory beta subunit 1)
- TBX5 (T-box transcription factor 5)
- NKX2-3 (NK2 homeobox 3)
- PDE4D (phosphodiesterase 4D)
- ANKRD55 (ankyrin repeat domain 55)
- RAPGEF4 (Rap guanine nucleotide exchange factor 4)
- SCAMP5 (secretory carrier membrane protein 5)
- CTNNA3 (catenin alpha 3)
- PATJ (PATJ crumbs cell polarity complex component)
- BCL2L15 (BCL2 like 15)
- VAC14 (VAC14 component of PIKFYVE complex)
- FGD5 (FYVE, RhoGEF and PH domain containing 5)
- CD226 (CD226 molecule)
- TCAP (titin-cap)

Set: generalized hypotonia
Generalized muscular hypotonia (abnormally low muscle tone). (Human Phenotype Ontology, HP_0001290)
Link: http://jjwanglab.org/gwasdb/gwasdb2/gwasdb2/go_trait/HP:0001290
